Compound: phosphoenolpyruvate
Organism: Homo sapiens
Source: DSigDB
Evidence: text mining of abstracts

Genes named with it (42):
- ATP8A2 (ATPase phospholipid transporting 8A2): PMID 22423990, 21941634, 23747698, 22915206, 23819977, 21867675
- LEP (leptin): PMID 23956103, 21321316, 22147015, 24575365, 24713166, 22664476
- NR3C1 (nuclear receptor subfamily 3 group C member 1): PMID 21324689, 22170608, 22811375, 22172151, 22585831, 22142627
- PC (pyruvate carboxylase): PMID 23899402, 23956103, 21426982, 22192225, 21948049, 20581175
- FOXO1 (forkhead box O1): PMID 20736318, 20736318, 22011624, 24575365, 23532271, 24445051
- CYGB (cytoglobin): PMID 24020366, 24769236, 23640861, 24721462, 21392498
- ME3 (malic enzyme 3): PMID 22765518, 22500966, 20933433, 21413150, 22330897, 20974891
- GINS1 (GINS complex subunit 1): PMID 23031388, 22664476, 22361881, 20112296, 24002036
- GCG (glucagon): PMID 21862723, 21321316, 22334714, 21270251, 23498021, 22694954
- G6PC1 (glucose-6-phosphatase catalytic subunit 1): PMID 20603134, 20943751, 24112146, 24112146, 24376888, 20213441
- INS (insulin): PMID 22192225, 20173353, 20736318, 21862723, 20213441, 22261858
- CBL (Cbl proto-oncogene): PMID 24769236, 22172151, 22748507, 22575275, 20512427, 24619883
- PCK2 (phosphoenolpyruvate carboxykinase 2, mitochondrial): PMID 23719931, 23913013, 22644065, 22712066, 21841182, 23443546
- RAD23B (RAD23 nucleotide excision repair protein B): PMID 25078136, 23508580, 23576436, 23267074, 22306293, 22096030
- PTS (6-pyruvoyltetrahydropterin synthase): PMID 20566460, 20385022, 21278273, 22973998, 22923596
- HK1 (hexokinase 1): PMID 20433201, 21907146, 23508580, 23384479, 20690637, 20886042
- PHETA1 (PH domain containing endocytic trafficking adaptor 1): PMID 22172151, 20228169, 22575275, 20393157, 20393157
- IL6 (interleukin 6): PMID 23208412, 21068005, 21068005, 20881254, 20881254, 21632071
- SLC25A16 (solute carrier family 25 member 16): PMID 22024416, 24901332, 22688818, 24783849, 21822900, 24905044
- APRT (adenine phosphoribosyltransferase): PMID 23094589, 22402411, 24659577, 22392278, 20707314, 21221938
- DHDDS (dehydrodolichyl diphosphate synthase subunit): PMID 21865546, 20933603, 23106469, 20490541, 21315475, 24957048
- PCK1 (phosphoenolpyruvate carboxykinase 1): PMID 20134411, 22373076, 20176628, 20176628, 20965191, 20574532
- CFB (complement factor B): PMID 23911587, 24614154, 22040346, 22712066, 24254314, 24263979
- SLC2A4 (solute carrier family 2 member 4): PMID 23078342, 20487577, 23640861, 23303186, 23069626, 21362121
- PFKM (phosphofructokinase, muscle): PMID 21871874, 21124851, 21124851, 22402411, 22492233
- ENO1 (enolase 1): PMID 21697600, 20433201, 20433201, 20002588, 20002588, 22750626
- AURKB (aurora kinase B): PMID 25078136, 20173353, 23576436, 21321316, 22306293, 21537835
- DDR2 (discoidin domain receptor tyrosine kinase 2): PMID 22823407, 24905044, 20393157, 24721462, 22773791
- IRS2 (insulin receptor substrate 2): PMID 21321316, 20801894, 23456781, 24002036, 24095827
- GCK (glucokinase): PMID 21956266, 20603134, 22895848, 22159736, 24112146, 21278273
- DECR1 (2,4-dienoyl-CoA reductase 1): PMID 21278273, 22945465, 24397720, 24623472, 20720172, 23796428
- NDUFA5 (NADH:ubiquinone oxidoreductase subunit A5): PMID 21802611, 22056932, 21867675, 21779275, 22945465, 24122357
- HAVCR1 (hepatitis A virus cellular receptor 1): PMID 23973283, 21907146, 24598263, 22773791, 22492233
- WDTC1 (WD and tetratricopeptide repeats 1): PMID 22915206, 21867675, 22688818, 23384479, 20524049, 21209328
- LDHA (lactate dehydrogenase A): PMID 24490082, 24413179, 21416483, 23356848, 22539312, 24991233
- GK (glycerol kinase): PMID 23131828, 20228169, 22575275, 20512427, 22878395, 21294757
- RGS6 (regulator of G protein signaling 6): PMID 24665361, 24563717, 21358763, 23498021, 20818499, 22492233
- ACO1 (aconitase 1): PMID 20933603, 23086140, 20490541, 21636575, 24957048
- KHSRP (KH-type splicing regulatory protein): PMID 22500966, 20513352, 20513352, 24665361, 24563717, 24376888
- INSR (insulin receptor): PMID 22901473, 19923424, 20631000, 20801894, 23456781, 21632071
- PNPLA3 (patatin like domain 3, 1-acylglycerol-3-phosphate O-acyltransferase): PMID 22261858, 22664476, 22142627, 22694954, 24095827
- IRS4 (insulin receptor substrate 4): PMID 20112296, 24445051, 23456781, 24002036, 24095827, 24095827
